Organism: Caenorhabditis elegans
Source: Alliance of Genome Resources disease annotations
Evidence codes: IEA electronic annotation

Associated genes (1):
- ZC506.1 (alpha-1,2-Mannosidase): implicated via orthology, IEA based on EDEM3 (Hsa)

Disease: congenital disorder of glycosylation type IIv
A congenital disorder of glycosylation type II that is characterized by neurodevelopmental delay and variable facial dysmorphisms and that has material basis in homozygous or compound heterozygous mutation in the EDEM3 gene on chromosome 1q25.
Identifier: DOID:0051050
Synonyms: CDG2V; congenital disorder of glycosylation, type 2V; EDEM3-RELATED DISORDER
Parent terms: is a congenital disorder of glycosylation type II; is a autosomal recessive disease
